Organism: Homo sapiens
Source: miEAA, NPInter mature

microRNAs (14):
- hsa-miR-128-3p
- hsa-miR-1305
- hsa-miR-193b-3p
- hsa-miR-216a-3p
- hsa-miR-342-3p
- hsa-miR-34a-3p
- hsa-miR-34c-3p
- hsa-miR-3681-3p
- hsa-miR-449a
- hsa-miR-449b-3p
- hsa-miR-488-3p
- hsa-miR-510-5p
- hsa-miR-615-3p
- hsa-miR-760

microRNA set: ARHGAP19
